Organism: Danio rerio
Source: Alliance of Genome Resources disease annotations
Evidence codes: IEA electronic annotation

Associated genes (3):
- prickle1a (prickle homolog 1a): implicated via orthology, IEA based on Prickle1 (Mmu)
- prickle1b (prickle homolog 1b): implicated via orthology, IEA based on Prickle1 (Mmu)
- ror2 (receptor tyrosine kinase-like orphan receptor 2): implicated via orthology, IEA based on ROR2 (Hsa), Ror2 (Mmu)

Disease: autosomal recessive Robinow syndrome
A Robinow syndrome characterized by autosomal recessive inheritance of severe skeletal dysplasia characterized by dysmorphic facial features, including frontal bossing, hypertelorism, and broad nose, short-limbed dwarfism, vertebral segmentation, and genital hypoplasia that has material basis in homozygous or compound heterozygous mutations in the ROR2 gene on chromosome 9q22.
Identifier: DOID:0060764
Synonyms: costovertebral segmentation defect-mesomelia syndrome; COSTOVERTEBRAL SEGMENTATION DEFECT WITH MESOMELIA; RRS
Parent terms: is a autosomal recessive disease; is a Robinow syndrome; is a Maxillofacial Abnormalities
